polyhydramnios
Mus musculus, Alliance of Genome Resources disease annotations

A placenta disease that is characterized by an excess of amniotic fluid in the amniotic sac.

Identifier: DOID:8488
Synonyms: hydramnios
Parent terms: is a placenta disease
Child terms with annotated genes: polyhydramnios, megalencephaly, and symptomatic epilepsy (1)
Evidence codes: IEA electronic annotation

Associated genes (1):
- Lnpep (leucyl/cystinyl aminopeptidase): marker via orthology, IEA based on LNPEP (Hsa)

Further genes annotated to more specific terms (1):
Strada
